# signaling receptor regulator activity

Organism: Mus musculus
Source: Gene Ontology annotations
Aspect: molecular function
Further genes annotated only to more specific terms: 650
Evidence codes: IBA biological aspect of ancestor; IDA direct assay; IEA electronic annotation; IMP mutant phenotype; ISO sequence orthology

Binds to and modulates the activity of a receptor.

Genes annotated directly (14):
- Prrt1 (proline-rich transmembrane protein 1): enables, IDA (part of regulation of AMPA receptor activity; has input Gria1) PMID:29490264; IBA
- Clec12b (C-type lectin domain family 12, member B): enables, IEA
- Grid1 (glutamate receptor, ionotropic, delta 1): contributes to, IDA (part of trans-synaptic signaling by trans-synaptic complex, modulating synaptic transmission; occurs in synapse; has input NMDA selective glutamate receptor complex) PMID:34135511; IEA; ISO
- P2ry1 (purinergic receptor P2Y, G-protein coupled 1): enables, ISO; IEA
- Mrap (melanocortin 2 receptor accessory protein): enables, IBA
- Mrap2 (melanocortin 2 receptor accessory protein 2): enables, IMP PMID:23869016; IBA
- Grid2 (glutamate receptor, ionotropic, delta 2): contributes to, ISO
- Cbln2 (cerebellin 2 precursor protein): contributes to, IDA (part of trans-synaptic signaling by trans-synaptic complex, modulating synaptic transmission; occurs in synapse; has input NMDA selective glutamate receptor complex) PMID:34135511; IEA; ISO
- Nrxn1 (neurexin I): contributes to, IDA (part of trans-synaptic signaling by trans-synaptic complex, modulating synaptic transmission; occurs in synapse; has input NMDA selective glutamate receptor complex) PMID:34135511; ISO
- Clec12a (C-type lectin domain family 12, member a): enables, IEA
- Pde4d (phosphodiesterase 4D, cAMP specific): enables, ISO
- Nrxn3 (neurexin III): contributes to, IDA (part of trans-synaptic signaling by trans-synaptic complex, modulating synaptic transmission; occurs in synapse; has input NMDA selective glutamate receptor complex) PMID:34135511; ISO
- Cbln1 (cerebellin 1 precursor protein): contributes to, IEA; ISO
- Ramp3 (receptor (calcitonin) activity modifying protein 3): enables, IEA; ISO

Identifier: GO:0030545
Parent terms: is a molecular function regulator activity
Child terms with annotated genes: signaling receptor activator activity (612); signaling receptor inhibitor activity (42); neurotransmitter receptor regulator activity (26)
